# regulation of axon regeneration (GO:0048679)

Organism: Caenorhabditis elegans
Source: WormEnrichr library Coexpression Predicted GO Biological Process 2018
Set type: genes predicted for the term from their co-expression with genes already linked to it

Genes (200):
daf-5, ace-2, fmi-1, syg-2, apl-1, egl-10, cdk-14, dlk-1, kin-36, atgp-1, egl-15, rbf-1, F21D12.3, unc-53, madd-4, exc-5, svh-5, soc-2, unc-80, feh-1, camt-1, unc-82, ptl-1, ttx-1, fut-8,
lin-17, abts-3, unc-68, mapk-15, stn-1, aex-3, rig-6, egl-8, F43B10.1, tbc-16, cccp-1, snf-11, gsa-1, F10E7.9, ZC190.4, gar-3, zfp-1, magi-1, hlb-1, unc-9, sma-9, gar-2, mig-6, madd-2, pdfr-1,
gap-1, kin-29, tln-1, unc-41, ajm-1, unc-10, unc-44, ldb-1, tpa-1, plc-1, ida-1, tag-180, dre-1, frm-1, lrch-1, tmc-1, bar-1, cpna-5, grk-2, acy-1, lin-2, zag-1, qui-1, unc-31, F54D1.6,
spc-1, deb-1, par-1, lgc-39, vab-10, shn-1, mec-1, jnk-1, hlh-30, eps-8, gpb-1, che-3, nep-2, bug-1, gbb-1, sad-1, pat-2, ncr-1, ckr-2, dys-1, cst-2, cfi-1, plx-2, kin-1, kpc-1,
B0198.3, acy-3, che-12, kcc-2, jph-1, egl-44, unc-103, unc-43, exc-7, blmp-1, mgl-2, tom-1, unc-51, egl-30, clip-1, jmjd-3.1, jac-1, nca-2, cdka-1, pac-1, Y67D8C.9, unc-2, lin-59, gpa-7, trk-1,
ubc-17, rpm-1, unc-104, unc-73, zoo-1, let-805, syd-2, dep-1, unc-70, frm-3, unc-13, rrc-1, unc-33, aat-5, unc-79, lad-2, hif-1, unc-14, ccb-1, rbc-1, unc-36, dop-5, zfh-2, ptp-3, vhp-1,
nhl-1, dgk-1, mca-3, nhr-3, unc-83, dyn-1, unc-64, nlg-1, dyc-1, lrk-1, ceh-18, syg-1, pde-4, hda-4, pat-12, olrn-1, tub-2, unc-7, unc-18, gid-2, lin-14, mrp-1, saeg-1, bicd-1, egl-2,
uig-1, kin-2, unc-77, apa-2, pry-1, pde-1, marc-5, slo-2, gpcp-1, unc-16, egl-19, syd-1, unc-49, mca-2, klc-2, toca-1, cca-1, sem-4, mlk-1, tax-6, pde-6, sup-37, asd-2, slo-1, lin-18
